resistance to chemicals: decreased (1,2-dinitrobenzene)
Saccharomyces cerevisiae S288C, Saccharomyces Genome Database phenotype annotations

Parent terms: is a resistance to chemicals: decreased

Genes whose perturbation gives this phenotype (2):
- SNF1 (AMP-activated serine/threonine-protein kinase catalytic subunit SNF1): null, classical genetics PMID:17949685
- SNF4 (AMP-activated serine/threonine-protein kinase regulatory subunit SNF4): null, classical genetics PMID:17949685
